PTPRD-AS2
Homo sapiens, Enrichr library lncHUB lncRNA Co-Expression

Set type: genes whose expression correlates most with the named gene across public RNA-seq samples
Resource: https://amp.pharm.mssm.edu/lnchub/

Genes (100):
AK5, ARHGDIG, ATL1, ATP6V1G2, BSN, CA11, CACNG3, CACNG8, CAMK2A, CAMKV, CCK, CELF5, CHD5, CHN1, CNKSR2, CREG2, CYP46A1, DDN, DIRAS2, DLG4, DNAJC6, DNM1, ELMOD1, ERC2, FBXL16,
FRMPD4, GABRA4, GABRG2, GNG3, GRIN1, GRIN2B, GRM5, HIPK4, HPCAL4, HTR2A, HTR5A, JPH3, KCNA2, KCNC1, KCNJ4, KCNJ9, KCNS2, KIAA0513, KIF3C, KIF5A, KIF5C, MAGEE1, MAP1A, MYT1L, NAP1L2,
NAP1L3, NAPB, NCDN, NEUROD6, NPTXR, NRGN, OLFM1, PACSIN1, PHF24, PHYHIP, PNMA2, PNMA8C, PRKAR1B, PRKCG, PRRT2, PTPN5, RAB3A, RAB6B, RAPGEF4, RBFOX1, RFPL1, RGS7BP, RTN1, SCN2A, SCN2B,
SCN8A, SH3GL2, SLC12A5, SLC17A7, SLC1A2, SLC4A10, SLC6A7, SMIM43, SNAP25, SNAP91, SNCB, STX1B, SULT4A1, SV2B, SVOP, SYN1, SYN2, SYT1, SYT16, TAFA1, TMEM151B, TPPP, TTC9B, UNC13A, VSNL1
